# CCL5

Organism: Homo sapiens
Source: Harmonizome dataset DGIdb Drug Targets 2026
Set type: drug
Association: protein-drug associations by data aggregation and curation
Measurement: association by data aggregation

chemokine (C-C motif) ligand 5. This gene is one of several chemokine genes clustered on the q-arm of chromosome 17. Chemokines form a superfamily of secreted proteins involved in immunoregulatory and inflammatory processes. The superfamily is divided into four subfamilies based on the arrangement of the N-terminal cysteine residues of the mature peptide. This chemokine, a member of the CC subfamily, functions as a chemoattractant for blood monocytes, memory T helper cells and eosinophils. It causes the release of histamine from basophils and activates eosinophils. This cytokine is one of the major HIV-suppressive factors produced by CD8+ cells. It functions as one of the natural ligands for the chemokine receptor chemokine (C-C motif) receptor 5 (CCR5), and it suppresses in vitro replication of the R5 strains of HIV-1, which use CCR5 as a coreceptor. Alternative splicing results in multiple transcript variants that encode different isoforms. [provided by RefSeq, Jul 2013] (NCBI Entrez Gene Database, 6352)

Genes (5):
- GPR75 (G protein-coupled receptor 75)
- CXCR3 (C-X-C motif chemokine receptor 3)
- CCR1 (C-C motif chemokine receptor 1)
- CCR3 (C-C motif chemokine receptor 3)
- CCR5 (C-C motif chemokine receptor 5)

Link: https://dgidb.org/results?searchType=drug&searchTerms=CCL5
